# ascending colon cancer

Organism: Caenorhabditis elegans
Source: Alliance of Genome Resources disease annotations
Evidence codes: IEA electronic annotation

Associated genes (2):
- pole-1 (DNA polymerase epsilon catalytic subunit): implicated via orthology, IEA based on POLE (Hsa)
- plr-1 (putative E3 ubiquitin-protein ligase plr-1): implicated via orthology, IEA based on RNF43 (Hsa)

Identifier: DOID:218
Synonyms: Ca ascending colon; malignant neoplasm of right colon; malignant tumor of ascending colon
Parent terms: is a colon cancer
